Organism: Mus musculus
Source: miEAA, GO Annotations indirect mature

microRNAs (7):
- mmu-miR-17-5p
- mmu-miR-301b-3p
- mmu-miR-335-5p
- mmu-miR-344d-3p
- mmu-miR-344e-3p
- mmu-miR-410-3p
- mmu-miR-466l-3p

microRNA set: chromatin lock complex (GO:0061793)
